Organism: Homo sapiens
Source: MSigDB 2026.2.Hs, GO biological process

Members (9):
CD177, ITGB2, ANXA3, VAMP7, SYK, ITGAM, SPI1, STXBP2, STXBP3

Gene set: GOBP_NEUTROPHIL_DEGRANULATION
neutrophil degranulation
Exact source: GO:0043312
